T cell proliferation involved in immune response
Mus musculus, Gene Ontology annotations

The expansion of a T cell population by cell division as part of an immune response.

Identifier: GO:0002309
Parent terms: is a T cell activation involved in immune response; is a T cell proliferation
Aspect: biological process
Evidence codes: IBA biological aspect of ancestor; IDA direct assay; IEA electronic annotation; IGI genetic interaction; IMP mutant phenotype

Genes annotated directly (5):
- Slfn2 (schlafen 2): involved in, IMP PMID:20190759
- Tnfsf18 (tumor necrosis factor (ligand) superfamily, member 18): involved in, IDA PMID:14608036; IEA; IBA
- Rps6 (ribosomal protein S6): acts upstream of or within, IGI with Trp53 PMID:16357222; IMP PMID:16357222
- Trp53 (transformation related protein 53): acts upstream of or within, IGI with Rps6 PMID:16357222
- Slc11a1 (solute carrier family 11 (proton-coupled divalent metal ion transporters), member 1): acts upstream of or within, IMP PMID:9176118
